# 2-oxobutanoate degradation

Organism: Homo sapiens
Source: HumanCyc, ConsensusPathDB

Genes (8):
- BCKDHA (branched chain keto acid dehydrogenase E1 subunit alpha)
- BCKDHB (branched chain keto acid dehydrogenase E1 subunit beta)
- DBT (dihydrolipoamide branched chain transacylase E2)
- DLD (dihydrolipoamide dehydrogenase)
- MCEE (methylmalonyl-CoA epimerase)
- MMUT (methylmalonyl-CoA mutase)
- PCCA (propionyl-CoA carboxylase subunit alpha)
- PCCB (propionyl-CoA carboxylase subunit beta)
